# Ciliated cells, Cystic adenomatoid

Organism: Homo sapiens
Source: singleCellBase
Tissue: Cystic adenomatoid

Markers, PMID 32979365 (4):
- CCDC78 (coiled-coil domain containing 78)
- FOXJ1 (forkhead box J1)
- TP73 (tumor protein p73)
- TUBB1 (tubulin beta 1 class VI)

Papers: Single-cell transcriptome profiling reveals the mechanism of abnormal proliferation of epithelial cells in congenital cystic adenomatoid malformation
